Gene list: GOMF_STEROL_SENSOR_ACTIVITY
Species: Mus musculus
Database: MSigDB 2026.2.Mm, GO molecular function
Description: sterol sensor activity
Exact source: GO:0032935

Members (5):
Dctn1, Rilp, Rab7, Slc38a9, Osbpl1a
